bowed humerus
Mus musculus, Mouse Genome Informatics, Mammalian Phenotype annotations of single-gene genotypes

increased curvature of the bone of the forelimb that articulates with the scapula above and the radius and ulna below

Identifier: MP:0004373
Synonyms: bent humerus
Parent terms: is a abnormal humerus morphology

Genes whose perturbation gives this phenotype (6):
- Cpap (centrosome assembly and centriole elongation protein): Cpap<tm1a(EUCOMM)Wtsi>/Cpap<tm1a(EUCOMM)Wtsi> PMID:23166506
- Fgfr3 (fibroblast growth factor receptor 3): Fgfr3<tm1Dor>/Fgfr3<tm1Dor> PMID:8630492
- Hspg2 (perlecan (heparan sulfate proteoglycan 2)): Hspg2<tm1Rdgr>/Hspg2<tm1Rdgr> PMID:17213231
- Il6st (interleukin 6 signal transducer): Il6st<tm1Kish>/Il6st<tm1Kish> PMID:14617570
- Phospho1 (phosphatase, orphan 1): Phospho1<m1Jlm>/Phospho1<m1Jlm> PMID:20684022
- Smpd3 (sphingomyelin phosphodiesterase 3, neutral): Smpd3<fro>/Smpd3<fro> PMID:8456819
